Transcription factor: ZFX (zinc finger protein X-linked) (part 2 of 3)
Species: Homo sapiens
Database: UniBind robust binding sites
Method: ChIP-seq peaks with a well-placed motif match, within 1000 bases of a transcription start site; from most of the collection's experiments

Genes with a site, most supported first, continued:
TCTA, ENSG00000290318, APEH, MON1A, RBM6, RBM5, IFRD2, RASSF1, RASSF1-AS1, TMEM115, RBM15B, RAD54L2, ABHD14B, ENSG00000272762, DUSP7, WDR82, PHF7, BAP1, GNL3, PBRM1, SFMBT1, ENSG00000280417, TKT, DCP1A, TASOR,
ENSG00000174840, AC092418.2, DENND6A, DENND6A-DT, SLMAP, RPP14, HTD2, PXK, THOC7, ATXN7, PSMD6, TMF1, FOXP1, EIF4E3, GBE1, CGGBP1, ZNF654, LOC128031834, C3orf38, RIOX2, CLDND1, CLDND1-AS1, NIT2, PCNP, NFKBIZ,
LINC01990, IFT57, RMP64, NEPRO-AS1, ATP6V1A, NAA50, AC108693.2, B4GALT4, ADPRH, ENSG00000272967, COX17, GSK3B-DT, NDUFB4, GOLGB1, ENSG00000288868, EAF2, IQCB1, KPNA1, LOC107984000, PARP14, SLC49A4, ZNF148, ENSG00000289324, SNX4, ALG1L1P,
SLC41A3, SLC41A3-AS1, ZXDC, TXNRD3, CHCHD6, PLXNA1, TPRA1, MCM2, ABTB1, ENSG00000244300, RPN1, ACAD9, ACAD9-DT, RAB43, ISY1, ISY1-RAB43, ENSG00000288996, CNBP, LOC105374101, HMCES, AC137695.3, ENSG00000206417, H1-10, PLXND1, TMCC1,
TMCC1-DT, NUDT16-DT, NUDT16, MRPL3, LOC105374114, UBA5, ACAD11, NPHP3, NPHP3-AS1, NPHP3-ACAD11, TOPBP1, ENSG00000291042, RYK, ANAPC13, CEP63, ENSG00000288700, MSL2, STAG1, STAG1-DT, DBR1, FAIM, COPB2, COPB2-DT, NMNAT3, SLC25A36,
RASA2, RNF7, ENSG00000285558, TFDP2, GK5, XRN1, ATR, U2SURP, U2SURP-AS1, GYG1, HPS3, WWTR1, WWTR1-AS1, RNF13, TSC22D2, SERP1, SELENOT, SIAH2, ENSG00000289005, RAP2B, AC117394.2, DHX36, MISO1, GMPS, LEKR1,
CCNL1, RSRC1, KPNA4, KRT8P12, PPM1L, ENSG00000260572, B3GALNT1, TERC, Telomerase-vert, MYNN, SEC62, FHL1P1, PHC3, RPL22L1, TBL1XR1, ZMAT3, ZNF639, USP13, TTC14, TTC14-DT, ATP11B, ENSG00000240063, DCUN1D1, B3GNT5, DVL3,
ABCF3, PSMD2, EIF4G1, CLCN2, POLR2H, MAGEF1, LOC107986163, TMEM41A, TMEM41A-DT, TRA2B, RPL39L, LPP, LPP-AS2, CCDC50, OPA1, EEF1A1P23, ATP13A3, ENSG00000233058, DYNLT2B, TM4SF19-AS1, ENSG00000272741, UBXN7, UBXN7-AS1, ENSG00000232065, PIGX,
CEP19, PAK2, SENP5, ENSG00000289446, NCBP2, NCBP2AS2, MELTF-AS1, ZNF718, ZNF721, ABCA11P, PIGG, ATP5ME, MYL5, PCGF3, PCGF3-AS1, CTBP1, CTBP1-DT, MAEA, UVSSA, FAM53A, SLBP, TACC3, TMEM129, LETM1, NSD2,
NELFA, POLN, HAUS3, ENSG00000290263, MXD4, RNF4, FAM193A, SH3BP2, ADD1, NOP14, GRK4, HTT, HTT-AS, RGS12, LRPAP1, TMEM128, ENSG00000289032, STX18, STX18-AS1, BLOC1S4, TBC1D14, TADA2B, CFAP184, GRPEL1, ZNF518B,
ENSG00000287154, RAB28, BOD1L1, MIR5091, FBXL5, NCAPG, DCAF16, ADGRA3, DHX15, CCDC149, RBPJ, KLF3, ENSG00000231160, KLHL5, LIAS, RPL9, PDS5A, N4BP2, ENSG00000205794, SLAIN2, OCIAD1, USP46, USP46-DT, FIP1L1, ENSG00000282278,
CHIC2, CLOCK, ENSG00000272969, CEP135, PAICS, PPAT, POLR2B, CENPC, UTP3, RUFY3, GRSF1, MTHFD2L, AC093677.2, G3BP2, USO1, CNOT6L, ENSG00000289379, HNRNPD, ENSG00000272677, ENOPH1, HNRNPDL, WDFY3, WDFY3-AS2, NUDT9, PYURF,
PIGY, PIGY-DT, HERC3, SMARCAD1, SMARCAD1-DT, STPG2, RAP1GDS1, ENSG00000214559, ENSG00000289532, NFKB1, AF213884.3, UBE2D3, ENSG00000246560, CISD2, SLC9B2, CYP2U1-AS1, HADH, SEC24B, SEC24B-AS1, SNHG8, SNORA24, MAD2L1, ENSG00000250938, PLK4, LARP1B,
NOCT, NDUFC1, NAA15, ENSG00000145391, SCOC, ENSG00000196951, SMARCA5, ENSG00000245112, ANAPC10, ABCE1, ENSG00000285713, ENSG00000151611, LSM6, RPS3A, TRIM2, ENSG00000288637, NAF1, ENSG00000198948, AADAT, AGA, DCTD, CDKN2AIP, IRF2, AC099343.2, CASP3,
PRIMPOL, SNX25, CFAP97, CYP4V2, FLJ38576, ENSG00000248925, PDCD6, PDCD6-AHRR, SLC9A3-OT1, ENSG00000225138, BRD9, TRIP13, MRPL36, MED10, ENSG00000287031, NSUN2, SRD5A1, TENT4A, CCT5, ATPSCKMT, MARCHF6, MARCHF6-DT, ANKRD33B, ZNF622, ENSG00000289112,
MTMR12, ZFR, SPEF2, SKP2, LMBRD2, NADK2, NIPBL, NIPBL-DT, CPLANE1, CPLANE1-AS1, RPL37, RIMOC1, FBXO4, HMGCS1, TMEM267, AC114956.3, C5orf34, AC114956.1, PAIP1, NNT, ENSG00000248092, PELO-AS1, MTREX, DHX29, IL6ST,
IL6ST-DT, SETD9, AC008937.1, MIER3, GPBP1, ENSG00000289152, PLK2, SMIM15, ENSG00000251279, KIF2A, ENSG00000288643, DIMT1, SREK1IP1, CWC27, ENSG00000269961, ERBIN, SREK1, AC025442.1, PIK3R1, SLC30A5, CCNB1, AC010273.2, TNPO1, ENSG00000249085, BTF3,
ENSG00000272525, ANKRA2, UTP15, FAM169A, ENSG00000271714, CERT1, POLK, TBCA, ARSB, TENT2, SERINC5, ENSG00000288741, ZFYVE16, ENSG00000289317, FAM151B, FAM151B-DT, ATG10, RPS23, POLR3G, MBLAC2, SLF1, KIAA0825, GPR150, CAST, ERAP1,
AC009126.1, LNPEP, CHD1, LOC100289230, FAM174A, FAM174A-DT, GIN1, PPIP5K2, MACIR, FBXL17, ENSG00000286503, ENSG00000272523, ENSG00000289260, FER, PJA2, REEP5, FEM1C, TMED7, TMED7-TICAM2, ATG12, AP3S1, COMMD10, ENSG00000271918, SNX24, CEP120,
GRAMD2B, PHAX, SLC12A2, SLC12A2-DT, HINT1, FNIP1, ENSG00000273217, ENSG00000279584, SLC22A5, MIR3936HG, RAD50, SHROOM1, GDF9, UQCRQ, AFF4, AFF4-DT, HSPA4, AC113410.4, ENSG00000279691, VDAC1, AC008608.2, SKP1, PPP2CA, MIR3661, ENSG00000270177,
ENSG00000272772, JADE2, CAMLG, C5orf24, TXNDC15, PCBD2, ENSG00000279799, MACROH2A1, AC026691.1, HNRNPA0, FAM13B, ENSG00000246323, CDC25C, ENSG00000120709, KDM3B, EGR1, ETF1, ENSG00000289155, HSPA9, SIL1, MATR3, UBE2D2, PURA, LOC124900193, HARS2,
HARS1, TAF7, ENSG00000288095, ARAP3, ENSG00000289478, DELE1, RNF14, NDFIP1, SPRY4, PRELID2, LARS1, TCERG1, FBXO38, ENSG00000247199, ABLIM3, CSNK1A1, HMGXB3, TIGD6, RPS14, DCTN4, TNIP1, ENSG00000289970, ATOX1, G3BP1, LOC100652758,
LARP1, CLINT1, ZBED8, CCNG1, ENSG00000254186, HMMR, NUDCD2, PANK3, SPDL1, NPM1, UBTD2, DUSP1, LOC105377730, ATP6V0E1, BOD1, KIAA1191, NOP16, HIGD2A, RNF44, TSPAN17, UIMC1, ZNF346, NSD1, GRK6, PDLIM7,
B4GALT7, PHYKPL, CLK4, HNRNPH1, CANX, MGAT4B, SQSTM1, TBC1D9B, RNF130, MAPK9, MAPK9-DT, CNOT6, MGAT1, ENSG00000280161, LINC00847, HEIH, TRIM41, MIR4638, RACK1, SNORD95, ENSG00000233937, TRIM52, ENSG00000248275, WRNIP1, SERPINB1,
RIPK1, ENSG00000272277, AL138831.2, ENSG00000288904, PRP4K, AL138831.1, RIOK1, CAGE1, TXNDC5, EEF1E1, LOC105374910, ENSG00000265818, SLC35B3, ENSG00000285219, AL138885.2, AL138885.3, HIVEP1, SIRT5, NOL7, ENSG00000261071, RANBP9, MCUR1, NUP153, ENSG00000272269, DEK,
E2F3, MRS2, ALDH5A1, C6orf62, ENSG00000288851, GMNN, LINC02980, H2BC6, ENSG00000283064, ABT1, ZNF322, ZNF184, AL021918.5, AL358933.1, ZSCAN16-AS1, ZKSCAN8, ZSCAN26, ENSG00000276302, ZSCAN12, LEMD2, HMGA1, ENSG00000288879, NUDT3, SNRPC, BLTP3A,
ZNF76, PPARD, RPL10A, TEAD3, MAPK14, BRPF3, ENSG00000246982, KCTD20, PXT1, SRSF3, RNF8, ZFAND3, ZFAND3-DT, GLO1, SAYSD1, NFYA, OARD1, FOXP4, FOXP4-AS1, TOMM6, USP49, CCND3, TAF8, UBR2, PEX39,
PEX6, SRF, DNPH1, SUPT3H, TRAM2, TRAM2-AS1, PHF3, SDHAF4, KHDC1, CGAS, EEF1A1, SENP6, PHIP, AL356776.2, IBTK, ME1, SNX14, SYNCRIP, ENSG00000271793, SNHG5, ZNF292, PNRC1, PM20D2, PM20D2-AS1, UBE2J1,
UFL1, ENSG00000233797, FBXL4, COQ3, CCNC, RTN4IP1, QRSL1, BEND3, SEC63, ENSG00000272476, ENSG00000287044, SESN1, CEP57L1, SMPD2, PPIL6, AMD1, GTF3C6, SLC60A2, SLC60A2-DT, HDAC2, ENSG00000228624, DSE, TSPYL1, CALHM6, RWDD1,
ENSG00000289304, ZUP1, CEP85L, MCM9, AL137009.1, HSF2, HDDC2, NCOA7, RNF146, AKAP7, STX7, RPS12, SNORD101, SGK1, AHI1, AHI1-DT, BCLAF1, LOC124901408, PERP, HEBP2, REPS1, LTV1, EPM2A, AL023806.1, FBXO30,
EPM2A-DT, SHPRH, RAB32, STXBP5, STXBP5-AS1, TAB2, GINM1, LATS1, LOC645967, LRP11, RAET1E-AS1, MTHFD1L, ZBTB2, FBXO5, AL080276.2, SCAF8, ARID1B, LOC115308161, AL355297.2, MIR4466, SNX9, EZR, SOD2, WTAP, TCP1,
IGF2R, LPAL2, WDR27, C6orf120, ENSG00000285733, PHF10, AL354892.1, PSMB1, PDCD2, PDGFA, PDGFA-DT, DNAAF5, PRKAR1B, SUN1, ADAP1, ZFAND2A, ZFAND2A-DT, PSMG3, PSMG3-AS1, EIF3B, BRAT1, IQCE, TTYH3, FOXK1, WIPI2,
TNRC18, ENSG00000290091, ENSG00000273084, LINC02983, ACTB, AC006483.2, EIF2AK1, CYTH3, RAC1, ZDHHC4, INTS15, ZNF12, ENSG00000290835, MIOS, ENSG00000272894, TMEM106B, CRPPA, SNHG26, NUP42, MALSU1, TRA2A, SPMIP4, CBX3, SNX10, LINC02981,
ENSG00000234336, GGCT, KBTBD2, RP9P, NT5C3A, HERPUD2, HERPUD2-AS1, SEPTIN7, SEPTIN7-DT, CDK13, ENSG00000259826, MPLKIP, SUGCT, STK17A, BLVRA, URGCP, URGCP-MRPS24, POLM, POLD2, NUDCD3, TMED4, AC004938.2, PPIA, PURB, AC004854.2,
FASTKD4, HUS1, VOPP1, ENSG00000223475, NIPSNAP2, CHCHD2, ZNF92, GUSB, ENSG00000289177, GTF2IRD1P1, BAZ1B, BUD23, DNAJC30, ABHD11, LIMK1, EIF4H, RFC2, CLIP2, ENSG00000287815, GTF2I, RCC1L, PMS2P3, RHBDD2, POR, MIR4651,
GSAP, ENSG00000273341, DMTF1, DMTF1-AS1, ENSG00000105793, ENSG00000280440, CDK14, AC002456.1, AKAP9, CYP51A1, CYP51A1-AS1, ANKIB1, KRIT1, ENSG00000285953, ENSG00000289027, GATAD1, TMBIM7P, CDK6, BET1, CASD1, PON2, SLC25A13, SEM1, DLX6, SDHAF3,
BRI3, TRRAP, ATP5MF, ATP5MF-PTCD1, ZNF394, ZSCAN25, TRIM4, ZKSCAN1, ZNF3, MCM7, AP4M1, PPP1R35, PPP1R35-AS1, AC092849.2, GNB2, GIGYF1, POP7, UFSP1, TRIM56, PLOD3, ZNHIT1, FIS1, ORAI2, FBXL13, ARMC10,
RINT1, SYPL1, BCAP29, AC004839.2, CBLL1, CBLL1-AS1, DNAJB9, THAP5, TMEM168, ZNF800, NRF1, AC078846.1, TMEM209, SSMEM1, MKLN1, MKLN1-AS, AKR1B1, BPGM, CNOT4, ZC3HAV1L, NDUFB2, NDUFB2-AS1, TCAF1, CUL1, AC005229.4,
ZNF786, ZNF398, ZNF282, ZNF783, ZNF746, REPIN1, AGAP3, GALNT11, Metazoa_SRP, EN2, EN2-DT, RBM33, RBM33-DT, AC009403.2, RNF32, RNF32-DT, UBE3C, TNKS, MTMR9, AF131216.4, PCM1, FHIP2B, NUDT18, SORBS3, SARAF,
AC044849.1, GSR, PPP2CB, WRN, PURG, ERLIN2, LOC102723701, RAB11FIP1, ASH2L, DDHD2, AC084024.4, PLPP5, NSD3, AC087623.2, TACC1, ADAM9, TM2D2, GPAT4, ENSG00000253133, ENSG00000271938, ENSG00000289603, AP3M2, AC103724.3, IKBKB, IKBKB-DT,
VDAC3, THAP1, ENSG00000286837, FNTA, POMK, HGSNAT, SPIDR, CEBPD, MCM4, PRKDC, PCMTD1, ENSG00000228801, ATP6V1H, TCEA1, LYPLA1, MRPL15, TGS1, TMEM68, BPNT2, FAM110B, NSMAF, RAB2A, ENSG00000251396, ASPH, MIR4470,
YTHDF3, ENSG00000270673, PDE7A, ENSG00000272192, RRS1, RRS1-DT, CSPP1, COPS5, LACTB2, XKR9, ENSG00000285579, ELOC, TMEM70, ZBTB10, AC009812.1, RBIS, RIPK2, PARAIL, TMEM64, LOC124906712, PIP4P2, CIBAR1, CIBAR1-DT, RBM12B, RBM12B-DT,
RBM12B-AS1, DPY19L4, NDUFAF6, CCNE2, MTERF3, PTDSS1, MTDH, AP002982.2, RPL30, ENSG00000288752, NIPAL2, STK3, VPS13B, VPS13B-DT, COX6C, AC105328.1, FBXO43, SPAG1, RNF19A, ANKRD46, PABPC1, YWHAZ, ZNF706, RRM2B, ENSG00000246263,
AZIN1, ENSG00000289653, ENSG00000253320, FZD6, LOC105369147, SLC25A32, DCAF13, EIF3E, NUDCD1, ENY2, MED30, EXT1, DSCC1, TBC1D31, C8orf76, FAM91A1, PVT1, ST3GAL1, ENSG00000261220, ENSG00000289050, ZFAT, CHRAC1, AGO2, ENSG00000280303, TSNARE1,
AC134682.1, THEM6, LNCOC1, ZFP41, ENSG00000264668, TOP1MT, PUF60, ENSG00000287222, PLEC, GRINA, EXOSC4, AC109322.1, ENSG00000290230, SHARPIN, MAF1, HGH1, CPSF1, AC233992.3, TONSL, TMEM276-ZFTRAF1, TMEM276, PPP1R16A, SLC33A2, RPL8, MIR6850,
ZNF7, COMMD5, ZNF250, C8orf33, CDC37L1, CDC37L1-DT, JAK2, PLGRKT, UHRF2, RPS6, IFT74, IFT74-AS1, TZMP1, TOPORS, ENSG00000288684, APTX, DNAJA1, SMU1, B4GALT1, B4GALT1-AS1, UBE2R2, UBAP2, ENSG00000288949, RN7SKP114, NUDT2,
KIF24, DNAI1, FAM219A, DCTN3, SIGMAR1, GALT, ENSG00000258728, VCP, PIGO, PIGO-AS1, STOML2, RUSC2, TESK1, ENSG00000288586, CREB3, TLN1, MIR6853, GBA2, RGP1, AL133410.2, TMEM8B, FAM221B, ENSG00000285645, RECK, CLTA,
GNE, RNF38, GRHPR, TOMM5, ENSG00000256966, DCAF10, SLC25A51, FXN, ENSG00000285130, SMC5, ENSG00000268364, ZFAND5, CEP78, ENSG00000289440, IDNK, UBQLN1, UBQLN1-AS1, QNG1, HNRNPK, RMI1, SECISBP2, IPPK, BICD2, CARD19, LOC101927993,
NINJ1, FAM120A, FAM120AOS, ENSG00000289031, PHF2, ERCC6L2-AS1, ERCC6L2, ZNF782, TSTD2, NCBP1, XPA, TRMO, AL499604.1, ANP32B, TGFBR1, AL359710.1, STX17, ENSG00000255145, ERP44, INVS, TEX10, MSANTD3, ZNF189, MRPL50, PGAP4,
RNF20, RAD23B, ELP1, ABITRAM, TMEM245, TXN, ECPAS, DNAJC25, DNAJC25-GNG10, LRRC37A5P, PTBP3, ZNF618, ATP6V1G1, TMEM268, C5, CNTRL, TTLL11, NDUFA8, MORN5, RC3H2, ZBTB6, DENND1A, RPL35, ARPC5L, ENSG00000289285,
GOLGA1, RABEPK, HSPA5, HSPA5-DT, GAPVD1, PBX3, ENSG00000229582, MVB12B, ZBTB43, TOR2A, CDK9, MIR3960, MIR2861, FPGS, SLC25A25, NAIF1, CIZ1, SLC27A4, GLE1, SPTAN1, LOC101929270, DYNC2I2, TOR1A, FUBP3, EXOSC2,
ABL1, NUP214, RAPGEF1, SETX, GTF3C4, DDX31, AL445645.1, AK8, SPACA9, GTF3C5, LOC105376306, RALGDS, MED22, RPL7A, SURF4, STKLD1, VAV2, BRD3, RXRA, MRPS2, PIERCE1, NACC2, TMEM250, DNLZ, INPP5E,
SEC16A, C9orf163, SNHG7, ENSG00000274356, RABL6, EDF1, TRAF2, MIR4479, FBXW5, ENSG00000148362, MAN1B1, MAN1B1-DT, DPP7, SSNA1, ANAPC2, TMEM203, NDOR1, TUBB4B, TOR4A, NRARP, DPH7, ZMYND19, EHMT1, ARRDC1-AS1, GEMIN8,
MBTPS2, ZFX, ZFX-AS1, USP9X, DDX3X, ZNF674-AS1, ZNF674, WDR45, ENSG00000288053, KDM5C, SMC1A, RIBC1, HUWE1, PHF8, UBQLN2, RPS4X, RBM41, PSMD10, ATG4A, UBE2A, RNF113A, NDUFA1, XIAP, ENOX2, RAP2C,
RAP2C-AS1, HPRT1, SMIM10, IDS, CD99L2, ENSG00000063587, ENSG00000260081, CCNQ, IRAK1, MIR718, FAM3A, G6PD, IKBKG, SPRY3, TMLHE, SAMD11, PLEKHN1, HES4, ISG15, AGRN, C1orf159, SSU72, SSU72-AS1, MIB2, AL691432.2,
AL590822.1, SKI, CEP104, DFFB, KCNAB2, NPHP4, RNF207, ENSG00000226944, ICMT, ICMT-DT, PLEKHG5, NOL9, TAS1R1, PHF13, VAMP3, ERRFI1, ENSG00000238290, GPR157, ENSG00000289914, MIR34AHG, LNCTAM34A, TMEM201, CLSTN1, LZIC, NMNAT1,
AL357140.2, KIF1B, CENPS, CENPS-CORT, AL139424.1, UBIAD1, FBXO6, RNU5E-1, AL021155.5, PLOD1, MFN2, AL096840.2, MIIP, VPS13D, PDPN, FHAD1, DNAJC16, FBLIM1, HSPB7, CROCCP3, ARHGEF10L, IFFO2, DDOST, USP48, CDC42,
ENSG00000285752, ZNF436, ZNF436-AS1, RPL11, PITHD1, ELOA-AS1, GALE, FUCA1, PNRC2, STPG1, SYF2, AL031432.4, RHCE, MAN1C1, SELENON, MTFR1L, AL020996.1, PAQR7, STMN1, MIR3917, ZNF593, SH3BGRL3, HMGN2, RPS6KA1, ENSG00000289452,
ENSG00000290006, GPN2, GPATCH3, TRNP1, SLC9A1, TMEM222, SYTL1, GPR3, WASF2, FGR, XKR8, AL512288.1, DNAJC8, AL360012.1, RNU11, TMEM200B, AC092265.1, MATN1-AS1, SNRNP40, ZCCHC17, PEF1, ENSG00000235790, AC114488.3, TMEM39B, AL445248.1,
CCDC28B, IQCC, ENSG00000224066, HDAC1, MARCKSL1, BSDC1, ZBTB8A, SYNC, RNF19B, AZIN2, ZNF362, ZSCAN20, SMIM12, ZMYM1, NCDN, KIAA0319L, TFAP2E-AS1, C1orf216, CLSPN, AGO3, AL139286.2, TEKT2, LOC100128093, EVA1B, LSM10,
OSCP1, ZC3H12A, LITATS1, MANEAL, MTF1, ENSG00000230955, INPP5B, FHL3, RRAGC, RRAGC-DT, AKIRIN1, NDUFS5, HEYL, TRIT1, MFSD2A, ZFP69, NFYC, ENSG00000272145, HIVEP3, YBX1, ENSG00000285728, ZNF691, ZNF691-DT, SLC2A1, SLC2A1-DT,
EBNA1BP2, CFAP57, MIR6733, AL139289.3, CDC20, CDC20-DT, ST3GAL3, ENSG00000236200, B4GALT2, RNU5D-1, PLK3, RNU5E-6P, EIF2B3, TOE1, MUTYH, RAD54L, LRRC41, UQCRH, CMPK1, BEND5, DMRTA2, AL049637.2, RNF11, OSBPL9, KTI12,
AL445685.1, ENSG00000285839, TXNDC12, BTF3L4, SHISAL2A, SCP2, CPT2, GLIS1, NDC1, IFT25, LRRC42, PARS2, PRKAA2, PATJ, ENSG00000271200, ALG6, ENSG00000288804, LEPR, LEPROT, MIER1, GADD45A, GNG12, ANKRD13C, ANKRD13C-DT, AL513166.1,
RABGGTB, SNORD45C, USP33, MIGA1, RNA5SP21, NEXN, NEXN-AS1, ADGRL2, ENSG00000233008, PRKACB, ENSG00000271576, MCOLN2, MCOLN3, BCL10, ENSG00000223653, AC092807.3, CCN1, ZNHIT6, ENSG00000286758, PKN2, PKN2-AS1, KYAT3, RBMXL1, HFM1, EPHX4,
ENSG00000289483, BTBD8, RPAP2, GLMN, GFI1, DIPK1A, ENSG00000289544, DR1, ENSG00000223745, FNBP1L, DNTTIP2, F3, ENSG00000288736, RTCA, ENSG00000224616, EXTL2, SLC30A7, AC104506.1, DPH5, DPH5-DT, PRMT6, SLC25A24, AL359258.2, ENSG00000280186, HENMT1,
AL160171.1, STXBP3, WDR47, TMEM167B, TMEM167B-DT, CELSR2, PSMA5, GNAI3, ENSG00000290117, CSF1, STRIP1, LOC105378895, KCNC4, RBM15, RBM15-AS1, RAP1A, DDX20, LOC101928718, CTTNBP2NL, ST7L, CAPZA1, RHOC, LRIG2, LRIG2-DT, DENND2C,
NRAS, CSDE1, TSPAN2, CD101-AS1, TRIM45, WDR3, GDAP2, TBX15, LOC105378933, AL139420.2, WARS2, WARS2-AS1, SEC22B, LIX1L-AS1, RBM8A, ENSG00000280778, HJV, ENSG00000235988, OTUD7B, APH1A, C1orf54, MRPS21, RPRD2, MCL1, LOC107985203,
C1orf56, MLLT11, GABPB2, SEMA6C, ENSG00000289288, LYSMD1, ENSG00000163156, PSMD4, ZNF687, ZNF687-AS1, RFX5, RFX5-AS1, PSMB4, POGZ, TUFT1, AL365436.2, MRPL9, OAZ3, ENSG00000238279, S100A6, S100A4, S100A2, ILF2, SLC39A1, AL358472.4,
JTB, JTB-DT, RPS27, TDRD10, SHE, UBE2Q1, KCNN3, ADAM15, MUC1, THBS3-AS1, MIR92B, FDPS, ASH1L, MSTO1, ASH1L-AS1, SYT11, KHDC4, BCAN-AS2, MRPL24, TAGLN2, DEDD, USP21, AL590714.1, PPOX, ENSG00000290115,
SDHC, ENSG00000289141, HSPA6, NUF2, RGS5, LOC127814295, MGST3, ALDH9A1, ENSG00000215838, ENSG00000224358, UCK2, CD247, AL359962.3, GPR161, KLHL20, ZBTB37, GAS5, MRPS14, AXDND1, ENSG00000227141, FAM163A, TOR1AIP1, AL353708.3, CEP350, AL353708.1,
KIAA1614, KIAA1614-AS1, MR1, NPL, DHX9, ENSG00000287808, LAMC1, SMG7, SMG7-AS1, TSEN15, SWT1, TRMT1L, TPR, ODR4, AL136372.2, ZBTB41, ENSG00000290127, NEK7, CAMSAP2, INAVA, KIF21B, AL358473.1, TMEM9, IPO9, IPO9-AS1,
PTPN7, KDM5B, RABIF, TMEM183A, SNRPE, DSTYK, SLC41A1, ENSG00000286619, MAPKAPK2, CD55, CD46, SYT14, HHAT, LINC00467, ENSG00000287033, PACC1, ENSG00000237980, ENSG00000282718, PROX1, PROX1-AS1, PTPN14, CENPF, GPATCH2, SPATA17, LYPLAL1,
LYPLAL1-DT, IARS2, RAB3GAP2, HLX, HLX-AS1, ENSG00000289142, MIA3, LBR, ENAH, ENSG00000289602, H3-3A, ENSG00000272562, PARP1, JMJD4, SNAP47, ARF1, GUK1, TRIM11, AL139288.1, H2AC25, H2BC26, RNF187, ENSG00000279306, GALNT2, C1orf198,
ENSG00000223393, TTC13, MAP3K21, TARBP1, LINC01354, ENSG00000288760, ENSG00000282097, RNY4P16, ARID4B, GGPS1, TBCE, LOC124904559, OPN3, CHML, AL133390.1, ADSS2, COX20, BX323046.2, ZNF695, ENSG00000227671, GCSAML, ZNF672, PGBD2, DIP2C, GTPBP4,
AL359878.1, IDI1, ENSG00000234170, LOC105376350, PFKP, KLF6, ENSG00000288755, NET1, TASOR2, PFKFB3, PFKFB3-AS1, DHTKD1, MIR548AK, FAM171A1, ARL5B, ENSG00000279631, BMI1, APBB1IP, PDSS1, SELENOOLP, ENSG00000279212, AL160291.1, ODAD2, AL390866.1, ENSG00000254635,
BAMBI, AL359546.1, ENSG00000289412, PARD3, ZNF248, ENSG00000236514, ZNF33A, ZNF33B, LOC105378268, CSGALNACT2, CSGALNACT2-DT, ZNF485, CAP1P2, MARCHF8, WDFY4, VSTM4, SGMS1, BICC1, CCDC6, RHOBTB1, LOC107984236, CTNNA3, AL133551.1, PBLD, DNA2,
CCAR1, DDX21, VPS26A, SAR1A, PPA1, SGPL1, ENSG00000289738, PCBD1, MRPS16, ENSG00000227540, ANXA7, NDST2, ENSG00000272916, VCL, ENSG00000272692, AC010997.5, DPY19L2P5, ENSG00000235924, ANXA11, TSPAN14, GHITM, AL603756.1, BMPR1A, AC067750.1, RNLS,
ENSG00000289952, HTR7, HECTD2, TNKS2, TNKS2-DT, FGFBP3, FGFBP3-AS1, HHEX, TBC1D12, PAWRP1, PDLIM1, TCTN3, LCOR, ZDHHC16, EXOSC1, PI4K2A, AVPI1, MARVELD1, R3HCC1L, LOXL4, PYROXD2, ENTPD7, AL133353.1, COX15, CUTC,
ENSG00000285932, CHUK, ENSG00000227492, KAZALD1, LDB1, PPRC1, NOLC1, ELOVL3, NFKB2, C10orf95, C10orf95-AS1, SUFU, ARL3, SFXN2, PCGF6, CFAP43, GSTO2, MIR4482, ITPRIP, SMNDC1, SMC3, GPAM, ZDHHC6, VTI1A, TRUB1,
ATRNL1, HSPA12A, ENO4, SHTN1, AC023283.1, PDZD8, PRDX3, RGS10, TACC2, PLEKHA1, OAT, FAM53B, BCCIP, UROS, ADAM12, PTPRE, LRRC27, STK32C, PWWP2B, INPP5A, ECHS1, BET1L, RIC8A, IFITM3, AC136475.5,
PKP3, PTDSS2, TNNI2, ASCL2, TSPAN32, C11orf21, KCNQ1, TRPM5, KCNQ1OT1, FHIP1B, CNGA4, LOC101927825, CAVIN3, SMPD1, TRIM3, MRPL17, PPFIBP2, SYT9-AS1, TUB, DENND2B, AKIP1, DENND5A, ENSG00000289518, SBF2, AMPD3,
PARVA, BTBD10, AC021269.3, RRAS2, PDE3B, CYP2R1, SERGEF, SAAL1, ENSG00000255254, HPS5, GTF2H1, TSG101, ENSG00000289499, UEVLD, ZDHHC13, HTATIP2, PRMT3, ENSG00000171714, CCDC34, ELP4, IMMP1L, WT1-AS, WT1, ENSG00000273677, ENSG00000278045,
ENSG00000278822, PRRG4, CD59, FBXO3, LINC02722, LMO2, NAT10, CAT, AC068205.2, TP53I11, SLC35C1, CRY2, ENSG00000289990, DGKZ, MDK, ZNF408, ARHGAP1, SLC39A13, SLC39A13-AS1, PSMC3, CNOT12, SSRP1, TIMM10, ZDHHC5, MED19,
TMX2, TMX2-CTNND1, SELENOH, ENSG00000254732, LPXN, ZFP91, ENSG00000255073, DTX4, PATL1, TMEM216, TMEM258, FEN1, MIR611, FADS1, EEF1G, ENSG00000289562, ROM1, EML3, INTS5, SNORA57, CSKMT, ENSG00000255432, C11orf98, LBHD1, UQCC3,
UBXN1, TAF6L, AP001160.2, TMEM179B, AP001160.3, WDR74, RNU2-2, TRPT1, NUDT22, DNAJC4, FKBP2, LOC114841035, CCDC88B, LOC102723878, RASGRP2, SF1, ENSG00000269038, PPP2R5B, ARL2, ARL2-SNX15, SNX15, ENSG00000270775, CAPN1, CAPN1-AS1, SLC22A20P,
POLA2, ENSG00000285816, AP000944.6, SLC25A45, FRMD8, ENSG00000290057, NEAT1, ENSG00000277599, ENSG00000278050, ENSG00000278144, ENSG00000289259, ENSG00000290061, LTBP3, PCNX3, RNASEH2C, OVOL1, SNX32, CFL1, FOSL1, SART1, SF3B2, YIF1A, MRPL11, PELI3, KDM2A,
POLD4, AP003419.2, RAD9A, TBC1D10C, NUDT8, KMT5B, PPP6R3, TESMIN, LTO1, CTTN, ENSG00000246889, NADSYN1, NUMA1, LRRC51, LRTOMT, P2RY2, LOC124902709, MRPL48, PGM2L1, AP001085.1, MIR548AL, KCNE3, NEU3, MAP6, AQP11,
ANKRD42, ANKRD42-DT, CCDC83, ENSG00000279742, PIWIL4-AS1, CWC15, KDM4D, ENDOD1, CEP126, CFAP300, DCUN1D5, C11orf65, POGLUT3, BTG4, MIR34C, MIR34B, LAYN, PPP2R1B, ALG9, DLAT, PIH1D2, NKAPD1, ZW10, ENSG00000235910, SIK3,
AP000936.1, PAFAH1B2, ENSG00000254678, IL10RA, CD3E, ATP5MG, AP001267.1, ENSG00000285827, KMT2A, C2CD2L, MCAM, OAF, TLCD5, ARHGEF12, STT3A, ENSG00000149557, CHEK1, ENSG00000288907, HYLS1, ST3GAL4, GSEC, ETS1, MIR6090, FLI1, SENCR,
PRDM10, PRDM10-DT, ZBTB44-DT, ZBTB44, VPS26B, NCAPD3, LINC02714, KDM5A, CCDC77, RAD52, AC004803.1, ERC1, FBXL14, DCP1B, AC005342.1, ENSG00000151067, FKBP4, ITFG2-AS1, TULP3, PARP11, TIGAR, TNFRSF1A, NCAPD2, MRPL51, IFFO1,
NOP2, ZNF384, PTMS, TPI1, LRRC23, ATN1, PEX5, AC018653.1, RIMKLB, DUSP16, CREBL2, CDKN1B, APOLD1, AC008115.1, HTR7P1, AC023790.2, PLBD1, PLBD1-AS1, RECQL, GOLT1B, CMAS, C2CD5, ENSG00000250166, AC087239.1, ENSG00000289928,
STK38L, BMAL2, KLHL42, MANSC4, AC009511.2, PTHLH, ERGIC2, CAPRIN2, AC010198.1, CPNE8, ZCRB1, PRICKLE1, SLC38A1, RPAP3, ENSG00000257433, SENP1, PFKM, ADCY6, DDX23, TROAP, RACGAP1, DIP2B, ATF1, CSRNP2, POU6F1,
SMAGP, NR4A1, KRT18, KRT8, TNS2, CSAD, ZNF740, ESPL1, PFDN5, ENSG00000288663, MYG1, MYG1-AS1, SP1, TARBP2, AC023509.3, ATF7, ATF7-NPFF, HOXC12, HOXC10, ENSG00000251151, ENSG00000273049, HOXC9, ENSG00000273046, AC012531.1, ENSG00000289154,
RPS26, AC034102.3, PA2G4, MYL6, MYL6B-AS1, SMARCC2, AC073896.4, CS, ENSG00000257303, PAN2, RBMS2, BAZ2A, NACA, NAB2, DDIT3, MIR616, LOC128125814, DCTN2, DTX3, METTL1, EEF1AKMT3, ENSG00000257921, LRIG3, LRIG3-DT, SLC16A7,
MON2, MIRLET7I, LINC01465, MIRLET7IHG, AC048341.2, KICS2, ENSG00000243024, LEMD3, LOC124902953, MSRB3, IRAK3, YEATS4, ZFC3H1, THAP2, RAB21, LINC02882, ENSG00000257364, GLIPR1L2, KRR1, BBS10, CSRP2, E2F7, PAWR, DUSP6, ENSG00000139323,
GALNT4, ENSG00000270344, SOCS2, SOCS2-AS1, CRADD, NR2C1, HAL, ENSG00000257878, CFAP54, LINC02453, TMPO, TMPO-AS1, APAF1, IKBIP, SCYL2, DEPDC4, CHPT1, NUP37, PARPBP, TXNRD1, APPL2, AC078874.1, POLR3B, MTERF2, CRY1,
AC078929.1, SART3, SELPLG, CORO1C, USP30, KCTD10, UBE3B, TCHP, GIT2, C12orf76, IFT81, ARPC3, GPN3, FAM216A, TCTN1, HVCN1, BRAP, ACAD10, RPL6, SLC8B1, PLBD2, SDSL, TBX5, TBX5-AS1, MAP1LC3B2,
ENSG00000257883, TESC, ENSG00000258285, WSB2, TAOK3, PRKAB1-AS1, PRKAB1, COX6A1, ENSG00000111780, DYNLL1, SRSF9, NRAV, RNF10, LOC128071547, MLEC, UNC119B, ACADS, SPPL3, ENSG00000286493, CAMKK2, ANAPC5, KDM2B, ORAI1, SETD1B, LINC01089,
ENSG00000289831, CCDC62, HIP1R, MPHOSPH9, MTRFR, KMT5A, RILPL2, RILPL1, TMED2, ENSG00000247373, GTF2H3, EIF2B1, ATP6V0A2, ENSG00000178882, SCARB1, UBC, BRI3BP, GLT1D1, STX2, ENSG00000256151, LINC01257, ENSG00000279283, PUS1, ENSG00000255992, EP400,
EP400P1, AC138466.1, LINC02361, PXMP2, POLE, ENSG00000256632, GOLGA3, ZNF26, ZNF140, ZMYM2, ENSG00000289235, CRYL1, IL17D, AL161772.1, ZDHHC20, FGF9, ENSG00000289860, LINC00327, SPATA13, ENSG00000273167, WASF3, LNX2, ENSG00000186184, ENSG00000247381, FLT3,
ENSG00000261485, SLC46A3, ENSG00000289302, USPL1, B3GLCT, N4BP2L1, STARD13, SPART-AS1, SPART, CCNA1, RFXAP, FOXO1, AKAP11, TPT1, ENSG00000170919, AL138963.4, SLC25A30, ENSG00000251015, ITM2B, FNDC3A, CDADC1, ENSG00000288743, EBPL, DLEU2, AL137060.3,
ENSG00000290856, SUGT1, SUGT1-DT, DIAPH3, BORA, MZT1, OBI1, UGGT2, CLYBL, AL355338.1, PCCA, ENSG00000274605, FGF14-IT1, FGF14-AS2, AL162497.1, NAXD, NAXD-AS1, TUBGCP3, TFDP1, OSGEP, APEX1, PNP, ARHGEF40, NDRG2, ZNF219,
METTL3, TRDD3, LRP10, ENSG00000259132, AJUBA, ENSG00000258457, PSMB5, CEBPE, SLC7A8, THTPA, DHRS4, DHRS4-AS1, PCK2, DCAF11, IPO4, AL136295.17, MDP1, ENSG00000260669, GMPR2, NEDD8, NEDD8-MDP1, CIDEB, LTB4R, LTB4R2, NFATC4,
FOXG1, LINC01551, ENSG00000257126, LINC02282, PRKD1, ENSG00000287142, COCH, RNU6-7, AL161665.2, NPAS3, SNX6, SEPTIN7P1, PSMA6, RALGAPA1, MBIP, AL132857.1, NKX2-8, LOC105370455, MIPOL1, FOXA1, TTC6, FBXO33, LOC105370460, KLHL28, TOGARAM1,
RPL36AL, MGAT2, KLHDC1, NEMF, ENSG00000214900, SOS2, TRIM9, FRMD6, ENSG00000258537, RTRAF, NID2, TXNDC16, GPR137C, FERMT2, AL352979.4, SAMD4A, SOCS4, WDHD1, LGALS3, TMEM260, ACTR10, PSMA3, TOMM20L, ENSG00000258658, GPR135,
DHRS7, MNAT1, TRMT5, SLC38A6, SNAPC1, PPP2R5E, ENSG00000261242, WDR89, LOC105370532, SGPP1, SYNE2, PLEKHG3, SPTB, ENSG00000288779, CHURC1-FNTB, CHURC1, ARG2, VTI1B, ZFP36L1, ENSG00000289626, COX16, ENSG00000275630, PCNX1, PAPLN, ENSG00000133961,
RIOX1, PTGR2, ENSG00000258653, ALDH6A1, LIN52, NPC2, ISCA2, FCF1, AREL1, DLST, RPS6KL1, ENSG00000259687, IFT43, ANGEL1, LINC01629, IRF2BPL, AC007686.3, LINC02288, ADCK1, ENSG00000284959, AL136040.2, SPATA7, PTPN21, AL162171.1, EML5,
FOXN3, EFCAB11, ENSG00000259053, CALM1, TTC7B, CPSF2, NDUFB1, RIN3, ENSG00000258793, VRK1, YY1, SLC25A29, MIR345, LINC02285, LOC124903386, AL118558.3, ENSG00000289482, MOK, CINP, TECPR2, MIR4309, RCOR1, CDC42BPB, ENSG00000289207, SIVA1,
AKT1, CEP170B, CLBA1, GPR132, MTA1, MTA1-DT, CRIP2, TMEM121, MKRN3, NDN, GABRB3, AVEN, EMC4, GOLGA8B, LINC01852, FSIP1, LOC105370941, SRP14, SRP14-DT, PLCB2, CCDC9B, KNSTRN, IVD, CCDC32, RPUSD2,
KNL1, RAD51, RAD51-AS1, RMDN3, SPINT1, SPINT1-AS1, CHAC1, RPAP1, MAPKBP1, VPS39, ENSG00000261002, PDIA3, CATSPER2P1, GOLM2, ENSG00000289277, CTDSPL2, ENSG00000259595, SQOR, AP4E1, ENSG00000273674, DMXL2, MAPK6, MAPK6-DT, GNB5, ENSG00000259577,
MYO5C, MYO5A, ENSG00000287500, RAB27A, AC018926.2, CCPG1, PIERCE2, PYGO1, ENSG00000285805, PRTG, NEDD4, CCNB2, GTF2A2, BNIP2, ENSG00000259238, ICE2, RORA-AS1, RORA, VPS13C, ENSG00000259251, TLN2, AC103740.2, PCLAF, ENSG00000259316, ZNF609,
OAZ2, RNU5B-1, SMAD3-AS1, CORO2B, KIF23, KIF23-AS1, RPLP1, LRRC49, LARP6, HEXA, HEXA-AS1, ENSG00000260729, NEO1, NPTN, LOXL1, LOXL1-AS1, STOML1, STRA6, CYP11A1, ENSG00000261821, EDC3, ULK3, COX5A, RPP25, PPCDC,
MAN2C1, ENSG00000260274, SIN3A, CIMAP1C, UBE2Q2, PSTPIP1, IDH3A, SKIC8, AC090607.5, PSMA4, CTSH, RASGRF1-AS1, TMED3, MTHFS, AC015871.7, ST20-MTHFS, ENSG00000259642, ENSG00000288604, ZFAND6, ARNT2, ARNT2-DT, MESD, TLNRD1, LOC128071545, CPEB1,
CPEB1-AS1, AP3B2, C15orf40, ENSG00000260608, ENSG00000288850, BTBD1, MIR4515, HDGFL3, BNC1, UBE2Q2P1, LINC00933, ZNF592, FANCI, LOC105371031, KIF7, MESP1, AP3S2, ZNF710, IDH2, ENSG00000259685, LOC105370969, FES, UNC45A, SLCO3A1, ENSG00000251209,
AC024651.2, SYNM, ENSG00000259475, SELENOS, POLR3K, SNRNP25, MPG, NME4, PIGQ, ENSG00000282907, MCRIP2, STUB1, STUB1-DT, ANTKMT, MSLN, RPUSD1, CHTF18, LMF1, UNKL, TELO2, CRAMP1, JPT2, MAPK8IP3, AL031710.2, NME3,
MRPS34, EME2, HAGH, FAHD1, RPS2, ENSG00000255198, SNORA78, GFER, SYNGR3, ZNF598, NHERF2, TRAF7, SNORD60, SNHG19, ENSG00000281010, ECI1, TEDC2, ENSG00000260874, ENSG00000215154, LOC652276, KCTD5, ENSG00000279901, PRSS27, PRSS21, MMP25,
IL32, LOC124903629, ZNF200, TRAP1, ADCY9, UBALD1, DNAAF8, ANKS3, ENSG00000285952, ALG1, SOCS1, LITAF, RSL1D1, ENSG00000263307, SNX29, NPIPB2, SYT17, KNOP1, IQCK, LDAF1, DNAH3, METTL9, CDR2, CDR2-DT, LOC100421173
